GO term: septin collar
Species: Gallus gallus
Database: Gene Ontology annotations
Description: A tubular, hourglass-shaped structure composed of highly ordered arrays of septin filaments; in budding yeast cells, the septin collar forms from the initial septin ring by expanding into the daughter cell.
Identifier: GO:0032173
Synonyms: septin hourglass
Parent terms: is a septin cytoskeleton; part of cytoskeleton
Aspect: cellular component
Evidence codes: IEA electronic annotation

Genes annotated directly (1):
- SEPTIN6 (septin 6): located in, IEA
